# NONHSAG026205

Organism: Homo sapiens
Source: miEAA, NPInter mature

microRNAs (8):
- hsa-miR-1224-3p
- hsa-miR-182-3p
- hsa-miR-29a-5p
- hsa-miR-29b-2-5p
- hsa-miR-382-5p
- hsa-miR-485-3p
- hsa-miR-491-3p
- hsa-miR-6884-5p
